# L-aspartate catabolic process

Organism: Xenopus tropicalis
Source: Gene Ontology annotations
Aspect: biological process
Evidence codes: IBA biological aspect of ancestor

The chemical reactions and pathways resulting in the breakdown of L-aspartate.

Genes annotated directly (1):
- got2 (glutamic-oxaloacetic transaminase 2): involved in, IBA

Identifier: GO:0006533
Synonyms: aspartate breakdown; aspartate catabolism; aspartate degradation
Parent terms: is a aspartate metabolic process; is a amino acid catabolic process; is a dicarboxylic acid catabolic process; is a proteinogenic amino acid catabolic process
